Transcription factor: TP63 (tumor protein p63)
Species: Homo sapiens
Database: ChEA3 tissue library, breast
Content: genes co-expressed with the factor in samples of this tissue

Co-expressed genes (300):
FAT2, COL17A1, DSC3, SERPINB5, PERP, GPR87, RAET1G, LAMC2, HAS3, CDH13, BNC1, NECTIN1, CDH3, SLC6A15, FLRT3, THSD1, CERS3, HEPHL1, LAMB3, LPCAT2, CLCA2, CPA4, SLC2A9, ITGA6, PLA2G4A,
TENM2, MICAL2, HTR7, LIMA1, NDFIP2, COL4A6, RNASE7, SLC6A11, LAMA3, EFNB1, ADGRF4, CCDC8, GJB2, PNLIPRP3, EOGT, NLRP3P1, SLC16A1, GJB5, CTSV, IGFL3, FERMT1, TSLP, LPAR3, DSG3, NIPAL4,
SDC1, C1orf74, CALML3, ATP10D, IRF6, MPZL2, SLC35F3, CLCA4, ITGB4, MMP10, SOX15, AREG, PTPRZ1, CWH43, HOXA1, ARHGEF4, PTGFRN, ENTPD3, CLSTN1, KCTD11, ARSI, LGALS7, KRT6A, IL1RAP, PKP1,
KRT75, DCBLD1, SERPINB13, EXT2, TMEM117, MCC, PRNP, CARD18, CD109, ADTRP, NRG1, KLF5, EXOC6B, SERPINB8, MOB3B, DKK3, TGFA, LRAT, SLC2A1, HSPA4L, TRIM29, KRT6C, MMP28, RASSF6, PPP1R14C,
RTTN, LUZP1, GALNT18, SCPEP1, SLC31A2, NSG1, ZBED2, CCNA1, ARRDC4, KRT16, ENTPD7, ELOVL4, C22orf23, TMBIM1, KRT5, TINAGL1, JAG1, DUOX1, MSMO1, HEPH, TMEM154, SIRPA, COL7A1, RAB38, SH2D5,
CDHR1, EFNB2, SPINK6, DUSP7, RAB7B, PGLYRP3, P3H2, RASSF10, TLL1, ATP1B3, DSE, FAT1, ITGB6, SLC39A10, KRT6B, KRT14, EDNRA, CTSC, PTHLH, KDSR, PARD6G, CNTN1, ANXA8L1, AMOTL1, KRT17,
DUOXA1, PLCH2, FST, ANXA8, RNF217, KANK4, FN1, CNTN3, PTGS2, IL20RB, C1orf116, TPST1, HMGCR, UBA6, IFNK, UCN2, VSNL1, CYP26B1, SLC22A15, AMIGO2, GM2A, HNRNPA1P33, BICD2, NIPAL1, STIM2,
DSP, SLC22A3, CYP39A1, LIMK2, ITGA2, MICALL1, BMP1, ADGRA3, HTRA1, FOLR3, IVL, SLC38A5, ENDOD1, APP, FRRS1, GPR153, PLEK2, DSC2, ATRN, SFN, TNFRSF10D, ITGA3, TM7SF3, GJA1, PTPN13,
CHST3, F3, LIPK, KRT16P2, SH3PXD2A, XYLT1, FGF11, GALNT3, BMP2, SMOC1, LAMA1, CAST, FMNL2, C1QTNF12, DGKA, IFNE, GLIPR1, NEFM, RASSF9, CAPNS2, IFNGR1, TMEM79, BLCAP, DST, SPRR1B,
CSTA, ATP2C1, FBXO39, TMEM237, KIF13A, FHOD3, AJUBA, GJA5, CAMSAP2, PHLDB2, SLC49A4, SLC35D1, TNS4, SDK2, PI4K2A, FKBP9, CD59, GOPC, CASP1, DLL1, IFFO2, C6orf15, CLIP4, BRINP1, TMC7,
SHISAL1, FLRT2, PORCN, MARK1, FABP5, RCBTB1, HES2, MET, DSG4, CLDN19, RP11-1223D19.2, PAM, GALNT2, PCDHGC3, ARSJ, TNFRSF21, LRRC8A, SERPINE2, SEMA3F, TUSC3, PKP2, FGFBP1, XPR1, SEMA4B, TUBA4A,
DSC1, LCE3E, SNAI2, ACVR1, PANX1, IL1RAPL2, TNFAIP1, FZD6, ELL2, TMEM63B, SLC20A1, LGALS7B, SERINC2, GLS, TMX3, PITPNM3, NTM, WNT7A, CES2, ITGB1, AHNAK2, CLDN1, ABLIM1, ATP2A2, COL4A5
